Compounds and their targets, DrugCentral
Organism: Macaca mulatta

aliskiren: Renin (REN; pIC50 8.92; enzyme)
dexamfetamine: Trace amine-associated receptor 1 (TAAR1; pEC50 6; gpcr)
elagolix: Gonadotropin-releasing hormone receptor (GNRHR; pKi 8.48; gpcr)
levamfetamine: Trace amine-associated receptor 1 (TAAR1; pEC50 5.73; gpcr)
levmetamfetamine: Trace amine-associated receptor 1 (TAAR1; pEC50 5.6; gpcr)
maraviroc: C-C chemokine receptor type 5 (CCR5; pKi 9.62; gpcr)
methamphetamine: Trace amine-associated receptor 1 (TAAR1; pEC50 5.28; gpcr)
vibegron: Beta-3 adrenergic receptor (ADRB3; pEC50 9.24; gpcr)
